Compound: Atomoxetine hydrochloride
Species: Homo sapiens
Database: DSigDB
Evidence: text mining of abstracts

Genes named with it (6):
- BDNF-AS (BDNF antisense RNA): PMID 24202115, 20691787, 22841697, 24582917, 21809008
- SLC6A3 (solute carrier family 6 member 3): PMID 22709890, 21881220, 20513229, 22960082, 22044920, 23912772
- HTT (huntingtin): PMID 19969374, 19969374, 20004658, 23933039, 24098676, 23757186
- DDR2 (discoidin domain receptor tyrosine kinase 2): PMID 21833565, 20513229, 20166797, 20679638, 22946772, 23226952
- TSPAN1 (tetraspanin 1): PMID 19685476, 19685476, 23042643, 20525942, 21802442, 23397050
- CYP2C8 (cytochrome P450 family 2 subfamily C member 8): PMID 21543662, 24346747, 24346747, 22803597, 20691935, 20691935
